Organism: Mus musculus (genes given as human orthologs)
Source: Harmonizome dataset MPO Gene-Phenotype Associations
Set type: phenotype
Association: gene-phenotype associations from phenotyping studies of knockout mice
Measurement: association by various assays depending on phenotype

Genes (193):
ACAN, ACTG1, ADGRV1, ALG10, AP3D1, APOE, ATOH1, ATP2B2, ATP6V0A4, ATP8B1, BARHL1, BBS1, BBS4, BDNF, BMP4, BMP7, BSN, CACNA1D, CALCB, CASP3, CDH23, CDKN1B, CDKN2D, CELSR1, CHD7,
CHRNA10, CHRNA9, CLDN11, CLDN14, CLDN9, CLIC5, CLRN1, COL11A1, COL11A2, COL4A3, COL9A1, CYS1, DCHS1, DLX5, DUOX2, DVL3, EDNRB, ELMOD1, EMX2, EPS8, EPS8L2, ESPN, ESR2, EYA1, FAS,
FAT4, FBXO2, FGF10, FGF20, FGF3, FGF9, FGFR1, FGFR2, FGFR3, FOXI1, FSCN2, FUZ, FZD4, GABRA5, GABRB2, GABRB3, GATA3, GBX2, GFI1, GJB6, GPX1, GRID1, GRXCR1, GSDME, HES1,
HES5, HOXA1, HOXA2, HOXB2, HPN, HR, IDUA, IGF1, IGF1R, JAG1, JAG2, KCNJ10, KCNMA1, KCNQ1, KCNQ4, KIT, LAMA2, LHFPL5, LMO4, LMX1A, LOC102723475, LOXHD1, LRP2, LRP6, LRTOMT,
MAFB, MAN2B1, MARVELD2, MCOLN3, MIR96, MITF, MKKS, MKS1, MPV17, MSRB3, MYO15A, MYO3A, MYO6, MYO7A, NAGLU, NDP, NFKB1, NGFR, NOG, NOTCH1, NR2F1, NTRK2, NTRK3, OC90, OTOA,
OTOF, OTOG, OTOS, PAX2, PAX3, PAX8, PCDH15, PDZD7, PHEX, POLG, POU3F4, POU4F3, PSAP, PTK7, PTPN11, PTPRQ, RDX, ROR2, S1PR2, SCARB2, SCRIB, SEC24B, SHH, SIX1, SLC12A2,
SLC12A6, SLC12A7, SLC17A8, SLC19A2, SLC1A3, SLC26A4, SLC26A5, SLC4A11, SLC4A7, SLITRK6, SOBP, SOD1, SOX2, SPRY2, SRRM4, STRC, SUN1, SYNE4, SYNJ2, TBX1, TECTA, TECTB, TGFB2, THRA, THRB,
TMC1, TMIE, TMPRSS3, TPO, TRIOBP, TSHR, TSPAN12, TUB, TYRP1, UCN, USH1C, USH1G, USH2A, VANGL1, VANGL2, WDPCP, WHRN, ZEB1

Gene list: abnormal cochlea morphology
any structural anomaly of the spiral-shaped bony canal in the inner ear containing the hair cells that transduce sound (Mammalian Phenotype Ontology, MP_0000031)
Link: http://www.informatics.jax.org/searches/Phat.cgi?id=MP:0000031
